GO term: mammillothalamic axonal tract development
Species: Homo sapiens
Database: Gene Ontology annotations
Description: The progression of the mammillothalamic axonal tract, from its formation to the mature structure. The mammillothalamic tract is the collection of axons that connects the two major subdivisions of the diencephalon (hypothalamus and thalamus) and closes the diencephalic circuit.
Identifier: GO:0061374
Parent terms: is a animal gross anatomical part developmental process; part of mammillary axonal complex development
Aspect: biological process
Evidence codes: IEA electronic annotation; ISS sequence or structural similarity

Genes annotated directly (1):
- FOXB1 (forkhead box B1): involved in, ISS; IEA
